Gene set: negative regulation of immune system process (GO:0002683)
Species: Drosophila melanogaster
Database: FlyEnrichr library GO Biological Process 2018
Set type: genes annotated to a Gene Ontology biological process

Genes (13):
CG10764, CSN5, dom, heix, l(2)34Fc, Lam, LRR, lwr, mfas, pirk, pxb, RYBP, wg
